Organism: Arabidopsis thaliana
Source: Gene Ontology annotations
Aspect: cellular component
Evidence codes: IDA direct assay

Genes annotated directly (1):
- ARC3 (GTP binding protein): located in, IDA (part of chloroplast outer membrane) PMID:15356321

Further genes annotated to more specific terms (48):
- AGB1 (GTP binding protein beta 1)
- AGG2 (G-protein gamma subunit 2)
- AGG3 (guanine nucleotide-binding protein subunit gamma)
- ARA6 (Ras-related small GTP-binding family protein)
- AT1G47845 (hexokinase)
- AT2G43850 (Integrin-linked protein kinase family)
- AT3G28270 (transmembrane protein, putative (DUF677))
- AT5G58300 (Leucine-rich repeat protein kinase family protein)
- ATHXK4 (Hexokinase)
- ATPI4K ALPHA (Phosphatidylinositol 3- and 4-kinase family protein)
- BSK1 (BR-signaling kinase 1)
- BTI1 (VIRB2-interacting protein 1)
- BTI2 (VIRB2-interacting protein 2)
- BTI3 (VIRB2-interacting protein 3)
- CSI1 (binding protein)
- G6PD5 (glucose-6-phosphate dehydrogenase 5)
- GG1 (Ggamma-subunit 1)
- GP ALPHA 1 (G protein alpha subunit 1)
- HKL1 (hexokinase-like 1)
- HKL3 (hexokinase-like 3)
- HXK1 (hexokinase 1)
- HXK2 (hexokinase 2)
- HXK3 (hexokinase 3)
- MIND (septum site-determining protein (MIND))
- NPG1 (tetratricopeptide repeat (TPR)-containing protein)
- NPGR1 (no pollen germination related 1)
- NPGR2 (no pollen germination related 2)
- PHOT1 (phototropin 1)
- RGS1 (REGULATOR OF G-PROTEIN SIGNALING 1)
- RPM1 (NB-ARC domain-containing disease resistance protein)
- RTNLB13 (Reticulan like protein B13)
- RTNLB3 (Reticulan like protein B3)
- SNF7.1 (SNF7 family protein)
- SNF7.2 (SNF7 family protein)
- SPC98 (spindle pole body component 98)
- SPP
- SPPL1 (SIGNAL PEPTIDE PEPTIDASE-LIKE 1)
- SPPL2 (SIGNAL PEPTIDE PEPTIDASE-LIKE 2)
- SPPL3 (SIGNAL PEPTIDE PEPTIDASE-LIKE 3)
- SPPL4 (SIGNAL PEPTIDE PEPTIDASE-LIKE 4)
- SPPL5 (SIGNAL PEPTIDE PEPTIDASE-LIKE 5)
- SSP (kinase with tetratricopeptide repeat domain-containing protein)
- SYTA (synaptotagmin A)
- TIL (temperature-induced lipocalin)
- TTL
- XLG1 (extra-large G-protein 1)
- XLG2 (extra-large GTP-binding protein 2)
- XLG3 (extra-large GTP-binding protein 3)

GO term: cytoplasmic side of membrane
The leaflet of a membrane that faces the cytoplasm, including any protein embedded in, attached to, or peripherally associated with it.
Identifier: GO:0098562
Parent terms: is a side of membrane
Child terms with annotated genes: cytoplasmic side of plasma membrane (28); cytoplasmic side of endosome membrane (2); cytoplasmic side of mitochondrial outer membrane (7); cytoplasmic side of endoplasmic reticulum membrane (12)
